GO term: galactosyltransferase activity
Species: Arabidopsis thaliana
Database: Gene Ontology annotations
Description: Catalysis of the transfer of a galactosyl group to an acceptor molecule, typically another carbohydrate or a lipid.
Identifier: GO:0008378
Parent terms: is a hexosyltransferase activity
Child terms with annotated genes: UDP-galactosyltransferase activity (16); galactolipid galactosyltransferase activity (2); galactinol-raffinose galactosyltransferase activity (1); galactinol-sucrose galactosyltransferase activity (3); beta-1,3-galactosyltransferase activity (3); hydroxyproline O-galactosyltransferase activity (8)
Aspect: molecular function
Evidence codes: IBA biological aspect of ancestor; IDA direct assay; IEA electronic annotation; IMP mutant phenotype

Genes annotated directly (9):
- DD46 (Galactosyltransferase family protein): enables, IDA PMID:34113372
- AT1G32930 (Galactosyltransferase family protein): enables, IDA PMID:23837821; IBA
- AT3G06440 (Galactosyltransferase family protein): enables, IBA; IEA
- SFR2 (Glycosyl hydrolase superfamily protein): enables, IDA PMID:20798281; IDA PMID:25100720; IBA
- GT18 (glycosyltransferase 18): enables, IMP PMID:22474179; IBA
- GALT1 (galactosyltransferase1): enables, IEA
- AT2G22900 (Galactosyl transferase GMA12/MNN10 family protein): enables, IMP PMID:26220953; IBA; IEA
- AT1G08280 (Glycosyltransferase family 29 (sialyltransferase) family protein): enables, IDA PMID:24693939; IBA
- AT4G37690 (Galactosyl transferase GMA12/MNN10 family protein): enables, IMP PMID:26220953; IBA; IEA

Genes annotated directly: enables, IBA (11):
AT4G32120, AT1G11730, AT1G53290, AT2G32430, AT2G25300, AT1G33430, AT2G26100, AT5G53340, AT3G14960, AT4G26940, AT1G05170

Further genes annotated to more specific terms (22):
AT1G27120, AT1G74800, AT1G77810, AT4G21060, AT5G62620, DGD1, DGD2, DIN10, GALS1, GolS1, GolS10, GolS2, GolS3, GolS4, GolS5, GolS6, GolS7, MGD1, MGD2, MGDC, SIP1, STS
